L-alanine transport
Canis lupus familiaris, Gene Ontology annotations

The directed movement of L-alanine, the L-enantiomer of 2-aminopropanoic acid, into, out of or within a cell, or between cells, by means of some agent such as a transporter or pore.

Identifier: GO:0015808
Parent terms: is a L-amino acid transport; is a alanine transport
Child terms with annotated genes: L-alanine transmembrane transport (4)
Aspect: biological process
Evidence codes: IBA biological aspect of ancestor; IEA electronic annotation

Genes annotated directly (2):
- SLC36A2 (solute carrier family 36 member 2): involved in, IBA; IEA
- SLC36A4 (solute carrier family 36 member 4): involved in, IBA; IEA

Genes annotated directly: involved in, IEA (4):
SFXN1, SLC1A4, SLC36A1, SLC38A3

Further genes annotated to more specific terms (3):
SLC38A4, SLC3A2, SLC7A8
